RIF1
Homo sapiens, Harmonizome dataset Hub Proteins Protein-Protein Interactions

replication timing regulatory factor 1. This gene encodes a protein that shares homology with the yeast teleomere binding protein, Rap1 interacting factor 1. This protein localizes to aberrant telomeres may be involved in DNA repair. Alternate splicing results in multiple transcript variants. [provided by RefSeq, Apr 2010] (NCBI Entrez Gene Database, 55183)

Link: http://www.ncbi.nlm.nih.gov/gene/55183
Set type: hub protein
Association: protein-hub protein associations from aggregated protein-protein interaction data
Measurement: association by data aggregation

Genes (125):
- SERPINB9 (serpin family B member 9)
- FAS (Fas cell surface death receptor)
- RHOH (ras homolog family member H)
- DEFB1 (defensin beta 1)
- FEZ1 (fasciculation and elongation protein zeta 1)
- MLLT3 (MLLT3 super elongation complex subunit)
- BRMS1 (BRMS1 transcriptional repressor and anoikis regulator)
- BRD7 (bromodomain containing 7)
- SMN1 (survival of motor neuron 1, telomeric)
- BMI1 (BMI1 proto-oncogene, polycomb ring finger)
- GNE (glucosamine (UDP-N-acetyl)-2-epimerase/N-acetylmannosamine kinase)
- PNP (purine nucleoside phosphorylase)
- MPHOSPH6 (M-phase phosphoprotein 6)
- ZNF24 (zinc finger protein 24)
- ATF3 (activating transcription factor 3)
- HNRNPF (heterogeneous nuclear ribonucleoprotein F)
- RPL37A (ribosomal protein L37a)
- NANOG (Nanog homeobox)
- CDKN2C (cyclin dependent kinase inhibitor 2C)
- HAP1 (huntingtin associated protein 1)
- PCDHA4 (protocadherin alpha 4)
- WDR62 (WD repeat domain 62)
- SEC63 (SEC63 protein translocation regulator)
- ETHE1 (ETHE1 persulfide dioxygenase)
- SMPD3 (sphingomyelin phosphodiesterase 3)
- HSPE1 (heat shock protein family E (Hsp10) member 1)
- CHD3 (chromodomain helicase DNA binding protein 3)
- TK1 (thymidine kinase 1)
- CRIPTO (cripto, EGF-CFC family member)
- NACA (nascent polypeptide associated complex subunit alpha)
- MOB4 (MOB family member 4, phocein)
- AKR1C3 (aldo-keto reductase family 1 member C3)
- SNU13 (small nuclear ribonucleoprotein 13)
- STX5 (syntaxin 5)
- LAMTOR5 (late endosomal/lysosomal adaptor, MAPK and MTOR activator 5)
- ANKRD24 (ankyrin repeat domain 24)
- PABPC4 (poly(A) binding protein cytoplasmic 4)
- RFC5 (replication factor C subunit 5)
- CTDSP2 (CTD small phosphatase 2)
- CSNK2A2 (casein kinase 2 alpha 2)
- MAD2L1BP (MAD2L1 binding protein)
- PFN1 (profilin 1)
- HSPB3 (heat shock protein family B (small) member 3)
- CETN3 (centrin 3)
- UBE2V2 (ubiquitin conjugating enzyme E2 V2)
- PIAS4 (protein inhibitor of activated STAT 4)
- EIF6 (eukaryotic translation initiation factor 6)
- CLN3 (CLN3 lysosomal/endosomal transmembrane protein, battenin)
- SETDB1 (SET domain bifurcated histone lysine methyltransferase 1)
- KLK10 (kallikrein related peptidase 10)
- FXR1 (FMR1 autosomal homolog 1)
- ATP1B1 (ATPase Na+/K+ transporting subunit beta 1)
- RPLP1 (ribosomal protein lateral stalk subunit P1)
- DDIT4 (DNA damage inducible transcript 4)
- PSMD11 (proteasome 26S subunit, non-ATPase 11)
- POLR3F (RNA polymerase III subunit F)
- PAEP (progestagen associated endometrial protein)
- SPG7 (SPG7 matrix AAA peptidase subunit, paraplegin)
- HMOX2 (heme oxygenase 2)
- CRADD (CARD and death domain containing adaptor protein)
- S100A8 (S100 calcium binding protein A8)
- ARL3 (ARF like GTPase 3)
- MNAT1 (MNAT1 component of CDK activating kinase)
- RBM5 (RNA binding motif protein 5)
- HMGB1 (high mobility group box 1)
- CLASP1 (cytoplasmic linker associated protein 1)
- SPSB1 (splA/ryanodine receptor domain and SOCS box containing 1)
- MRPS6 (mitochondrial ribosomal protein S6)
- TGIF1 (TGFB induced factor homeobox 1)
- LAMA4 (laminin subunit alpha 4)
- POLR2C (RNA polymerase II subunit C)
- PPP1CC (protein phosphatase 1 catalytic subunit gamma)
- GC (GC vitamin D binding protein)
- CBX1 (chromobox 1)
- SNRPN (small nuclear ribonucleoprotein polypeptide N)
- PRMT1 (protein arginine methyltransferase 1)
- HLA-DQA1 (major histocompatibility complex, class II, DQ alpha 1)
- VIM (vimentin)
- SAT1 (spermidine/spermine N1-acetyltransferase 1)
- GRB2 (growth factor receptor bound protein 2)
- ATM (ATM serine/threonine kinase)
- MRPS12 (mitochondrial ribosomal protein S12)
- CPE (carboxypeptidase E)
- RO60 (Ro60, Y RNA binding protein)
- ID2 (inhibitor of DNA binding 2)
- GIT1 (GIT ArfGAP 1)
- CDC14A (cell division cycle 14A)
- NR0B1 (nuclear receptor subfamily 0 group B member 1)
- CEP126 (centrosomal protein 126)
- WWC1 (WW and C2 domain containing 1)
- RAB27A (RAB27A, member RAS oncogene family)
- SELENBP1 (selenium binding protein 1)
- TMSB4X (thymosin beta 4 X-linked)
- TRIM21 (tripartite motif containing 21)
- COX17 (cytochrome c oxidase copper chaperone COX17)
- NABP1 (nucleic acid binding protein 1)
- PSPC1 (paraspeckle component 1)
- ITGB3BP (integrin subunit beta 3 binding protein)
- BOC (BOC cell adhesion associated, oncogene regulated)
- SIRT2 (sirtuin 2)
- RIT1 (Ras like without CAAX 1)
- RRM1 (ribonucleotide reductase catalytic subunit M1)
- HSPBP1 (HSPA (Hsp70) binding protein 1)
- PAFAH1B3 (platelet activating factor acetylhydrolase 1b catalytic subunit 3)
- TRBV2 (T cell receptor beta variable 2)
- PDCD5 (programmed cell death 5)
- NRBP1 (nuclear receptor binding protein 1)
- PFDN1 (prefoldin subunit 1)
- PQBP1 (polyglutamine binding protein 1)
- HSPB1 (heat shock protein family B (small) member 1)
- GSTM4 (glutathione S-transferase mu 4)
- SULT1E1 (sulfotransferase family 1E member 1)
- TRDMT1 (tRNA aspartic acid methyltransferase 1)
- GTF3C2 (general transcription factor IIIC subunit 2)
- RPA2 (replication protein A2)
- CRCT1 (cysteine rich C-terminal 1)
- CCDC106 (coiled-coil domain containing 106)
- CDC42 (cell division cycle 42)
- PLEKHA4 (pleckstrin homology domain containing A4)
- PSG9 (pregnancy specific beta-1-glycoprotein 9)
- RNF10 (ring finger protein 10)
- KLHL20 (kelch like family member 20)
- CKMT2 (creatine kinase, mitochondrial 2)
- TSPAN6 (tetraspanin 6)
- PSMD2 (proteasome 26S subunit ubiquitin receptor, non-ATPase 2)
